# NKX2-8 (NK2 homeobox 8)

Organism: Homo sapiens
Source: ChEA3 tissue library, lymphatic
Content: genes co-expressed with the factor in samples of this tissue

Co-expressed genes (300):
KCNJ16, HHATL, RP11-456N14.6, RP11-1223D19.6, ITPKA, ANO8, AC112229.1, MTND4P20, SLC6A3, TCN1, RP11-290P14.2, DIP2C-AS1, MST1R, RP11-704M14.2, MAFK, ARL14, CLDN9, SLC26A9, TMEM184A, AC007881.4, IGFALS, CYP2AB1P, NAT2, DNAAF1, SOX21,
AKR7L, CA9, FTH1P19, PCSK4, CTD-3030D20.1, RAB40C, DRC8, MARCHF11, POU5F1, MT1P1, FOXE1, RASD1, INHA, RP11-813N20.2, CYP2C58P, CYP2C9, ANKRD53, RP11-375N15.1, VPS9D1, MYRF, IRX3, CFAP144P1, HSF4, ATP5MC1P3, ATP1B1,
FST, PRLH, RP11-70K10.2, ONECUT3, ENOSF1, LRRC26, FOXQ1, NOXA1, WFIKKN1, ANKRD24, MT1X, FBXL21P, INSL4, UGT1A10, CALML6, SLC25A18, AC018641.7, CATSPERB, RP13-644M16.3, SNORC, PIERCE1, GHRHR, RP11-589M2.1, CCDC13, RP11-468N14.5,
MUC5AC, ZNF205, MTND3P9, RP1-196A12.1, KNDC1, TMEM190, GRB14, WDR90, LAD1, PLEKHH1, ELMO3, IL36RN, AC145212.1, UCN, CTD-2108O9.4, PRSS50, MTND1P14, CYP2C8, SLC12A7, TFF1, OPN3, GARIN1A, RP4-597N16.1, EPS8L3, RCL1,
NOL3, AC013268.3, RP11-521A24.1, CACNA1H, S100P, TACC2, CDH17, ZDHHC11, ZC3H12A, CCDC57, C10orf62, DPPA2P4, MC1R, SNRPGP17, CREB3L1, VXN, RP11-79C6.1, SSU72L2, ACSS3, SERPINA15P, RP3-450M14.1, SERHL2, HSD17B3, TM4SF4, MT1CP,
FAM86HP, CFAP70, RAC1P9, RP11-96F8.1, HSBP1L1, KRT126P, RP11-351O2.2, AGAP7P, RPS29P24, DEFA10P, RP11-5A19.5, BSNDP2, MAPK15, GPT2, EDN2, NRBP2, RP11-529P9.1, TP53TG3C, RP11-555K2.1, RP11-1195F20.7, RP3-431P23.2, TRPV6, SLC9A3, RP11-597M17.2, ENTPD8,
RP11-149F8.4, AKR7A3, SPIRE2, CHST4, TNS4, IRF6, GPR153, FCHO1, CTBP2P1, MUC5B, RP11-400G3.5, CCDC183, SMUG1P1, CDA, NPAS2, GPHB5, CFAP144, UGT1A8, RP11-216P16.7, HMGN2P47, AP000351.13, RP11-490D19.11, MATN4, RCC1, USP43,
CYP4F23P, MMP24OS, SLC25A29, KRT6B, AC016831.5, EME2, CCNO, MTND3P7, MARK2P15, RHOXF1P3, RP3-431C21.1, GRAMD1A, SLC7A2, RP5-860F19.8, FKBP4P2, ARSL, RP11-1267H10.1, AC003958.1, KRT41P, RP11-402P6.15, RP11-104C4.2, RBMY2YP, SCNN1D, RP11-392E22.9, TUBB1P2,
RP11-468N14.09, MICALL2, IDUA, DUXAP6, RP11-962G15.2, TJP3, LMNTD2, RP11-159D12.5, RP11-339F13.2, RP11-758I14.3, AC103563.7, BDKRB1, ACAP3, AC006539.6, GOLGA2P7, RP11-40F6.1, FABP6, RP11-108F13.2, GNPTG, ING5, MYOT, D2HGDH, CSAD, RP11-478B11.2, IL38,
HAGHL, RP13-650G11.1, RP11-454K7.2, RP11-60E8.2, SOHLH2, RP13-347D8.1, RP4-730D4.1, VIPR2, RP11-419C5.2, CHRM1, KRT84, KRT17P3, PAX9, IGHVII-74-1, LOC102724560, GS1-124K5.8, AGAP6, CTNS, RP11-815I9.5, OR51A9P, C3orf22, EPN3, CLDN1, GARIN1B, RP11-450H5.4,
AC138969.4, FOXJ1, MATCAP1, UBTFL10, PRR22, ENPP7P3, KCNE5, DUX4L25, NAALADL2, MOGAT1, ATP2C2, HMGN2P30, CRYBB2, RETNLB, PAM16, ELFN1, CALML3, FAM90A2P, SHC2, FAM238B, RP11-432M8.16, ACADVL, GRAMD4, RP11-321C24.4, MTCO1P39,
RAB42P1, RNF151, OR11J5P, AC005042.3, NPIPA7, AP000347.4, KRT13, FAM90A25P, OAT, MRPS31P1, RP11-395B20.2, EVX1, DACT2, GAS2L1P2, RP11-512G4.1, AC010731.4, ANXA8L1, NCBP2L, RP11-12N13.2, ADAMTSL5, SSU72L4, RP11-500K19.2, RETREG1, ANKRD18A, RP1-203C2.4
